GO term: 6-phosphofructokinase complex
Species: Homo sapiens
Database: Gene Ontology annotations
Description: A protein complex that possesses 6-phosphofructokinase activity; homodimeric, homooctameric, and allosteric homotetrameric forms are known.
Identifier: GO:0005945
Parent terms: is a transferase complex, transferring phosphorus-containing groups; part of cytosol
Aspect: cellular component
Evidence codes: IBA biological aspect of ancestor; IDA direct assay; IPI physical interaction

Genes annotated directly (3):
- PFKL (phosphofructokinase, liver type): part of, IDA PMID:6444532; IDA PMID:6444721; IBA
- PFKM (phosphofructokinase, muscle): part of, IPI PMID:24817713; IDA PMID:6444532; IDA PMID:6444721; IBA
- PFKP (phosphofructokinase, platelet): part of, IBA
